# mast cell chemotaxis

Organism: Mus musculus
Source: Gene Ontology annotations
Aspect: biological process
Evidence codes: IEA electronic annotation; ISO sequence orthology; ISS sequence or structural similarity

The movement of a mast cell in response to an external stimulus.

Genes annotated directly (5):
- Ccl11 (C-C motif chemokine ligand 11): involved in, ISO; IEA
- Ccr3 (C-C motif chemokine receptor 3): involved in, ISO
- Chga (chromogranin A): involved in, ISS; IEA; ISO
- Kit (Kit proto-oncogene receptor tyrosine kinase): involved in, IEA; ISO
- Rac1 (Rac family small GTPase 1): involved in, ISO

Identifier: GO:0002551
Parent terms: is a leukocyte chemotaxis; is a mast cell migration
